Organism: Mus musculus
Source: Mouse Genome Informatics, Mammalian Phenotype annotations of single-gene genotypes

Genes whose perturbation gives this phenotype (2):
- Adam17 (a disintegrin and metallopeptidase domain 17): Adam17<woe>/Adam17<woe> PMID:20194968
- Ntrk3 (neurotrophic tyrosine kinase, receptor, type 3): Ntrk3<tm1Par>/Ntrk3<tm1Par> PMID:9405689

Phenotype: pulmonary valve hypertrophy
increase in the bulk size of the pulmonary valve due to cell enlargement
Identifier: MP:0031563
Synonyms: hypertrophic pulmonary valve; hypertrophic pulmonic valve; pulmonic valve hypertrophy; right arterial valve hypertrophy; right semi-lunar valve hypertrophy; right semilunar valve hypertrophy
Parent terms: is a enlarged pulmonary valve
